WNT3 (Homo sapiens): relations recorded in MSigDB transcription factor motif sets

WNT3 has its expression controlled by ALX1; AR; CEBPA; ESR1; ETS2; FOXN1; GTF3A; HNF1A; HNF4A; JUN; KAT2B; LEF1; MAF; MAFG; MAZ; MEIS1; MYB; MYOD1; NKX2-1; NR3C1; PAX4; PCBP1; SMAD4; SP1; SPI1.
WNT3 has its expression controlled by SREBF1; SRF; STAT5A; TCF3; TCF4; TFCP2; TRAF4; YY1.